GO term: regulation of Malpighian tubule size
Species: Drosophila melanogaster
Database: Gene Ontology annotations
Description: Ensuring that a Malpighian tubule is the correct length and diameter.
Identifier: GO:0035298
Parent terms: is a regulation of tube size; part of Malpighian tubule morphogenesis
Child terms with annotated genes: regulation of Malpighian tubule diameter (3)
Aspect: biological process
Evidence codes: IMP mutant phenotype

Genes annotated directly (1):
- Rho1 (Rho1): involved in, IMP PMID:15843408

Further genes annotated to more specific terms (3):
EcR, raw, rib
